Organism: Homo sapiens
Source: Enrichr library DepMap CRISPR GeneDependency CellLines 2023
Set type: genes whose CRISPR knockout reduces the fitness of a cancer cell line
Resource: https://depmap.org/

Genes (222):
ACACA ACKR5 ADRM1 AIFM1 AMY2A ARF1 ARF6 ARHGEF7 ARMC10 ARPC2 ARPP19 ASB6 ASCC3 ATAD5 ATXN10 B3GAT3 BARD1 BIRC6 BLTP2 BRAT1 BRCA1 BRK1 BTAF1 C9orf78 CA5A
CACNB3 CAMLG CAPRIN1 CASC3 CCDC51 CCNC CDK6 CHTF8 CIT CNN2 CNOT2 CNOT9 CRYGD CSDE1 CSH2 CTAGE9 CTC1 CTDNEP1 CUL2 CWC25 CXCL1 CYP27B1 CYP4F11 DDN DDX19A
DNAJC19 DNAJC21 DNLZ DPM2 EAF1 EDC4 EDF1 EFR3A EHMT2 EIF3K ENPP7 EPN3 ERAL1 ERBB2 ERBB3 EXT1 FAM50A FBLIM1 FERMT2 FLII FOSL1 GFOD2 GJA3 GMNN GOLGA8N
GOLGA8R GON4L GPC2 GRHL2 GRK2 HECTD1 HEXIM1 HMGN1 HNRNPA1L2 HNRNPD HOXD13 ICE2 IL9R INTS10 INTS14 ITGB1 KATNB1 KCNJ9 KIF14 KLF5 KMT2D KNTC1 KRABD5 KRAS LAMTOR4
LCE3A LENG1 LENG8 LGALS3BP LIN54 LLPH LSM14A LST1 MAEA MAP1LC3B MARK2 MCTP1 MED7 METTL5 MKRN1 MPRIP MRE11 MT2A MZT2A NAF1 NASP NISCH NME2 NPB NRAS
NSMCE2 NSRP1 NUP35 NUP58 ODR4 OR4C46 OR4D2 OR6C6 ORC3 PDCD5 PDCD6 PDCL3 PIGH PIGL PIK3CA PIK3R4 PILRA PKN2 PNISR POLR1G POLR2M PRCC PRDM10 PTDSS1 PTP4A1
RAB7A RBM33 RCC1L RCOR1 RELA REV3L RIPK3 RMI2 RRAGC RSRC2 S100A11 SCG5 SETDB1 SFTA2 SHLD1 SINHCAF SLC25A38 SLC26A11 SLC35B2 SLC39A10 SLX9 SMG8 SMURF2 SNAI2 SNAP29
SNRPA SOWAHC SPACDR SPTSSA SRD5A3 SSBP3 STAG2 STAMBP STARD7 STK40 STRIP1 STX4 STXBP3 SURF4 TADA2A TADA3 TAF6L TBC1D10C TEAD3 TEKT4 TEN1 TFAP4 TLN1 TLX3 TMEM230
TMEM41B TOR2A TRAPPC14 TRIM28 TSR3 UBA5 UBE2H UBE2V1 UFC1 UFL1 UFM1 UMPS UNC50 USE1 WDR26 WDR73 YAP1 YEATS2 ZFC3H1 ZFP36L1 ZNF468 ZNF687

Set: H413
